HTH CenpB-type DNA-binding domain
Homo sapiens, Harmonizome dataset InterPro Predicted Protein Domain Annotations

Link: https://www.ebi.ac.uk/interpro/entry/IPR006600
Set type: protein domain
Association: protein-protein domain associations by sequence similarity to domain signatures
Measurement: association by computational motif search

Genes (12):
- TIGD1 (tigger transposable element derived 1)
- CENPBD1P (CENPB DNA-binding domain containing 1, pseudogene)
- TIGD6 (tigger transposable element derived 6)
- TIGD2 (tigger transposable element derived 2)
- TIGD4 (tigger transposable element derived 4)
- TIGD3 (tigger transposable element derived 3)
- JRKL (JRK like)
- CENPB (centromere protein B)
- POGZ (pogo transposable element derived with ZNF domain)
- TIGD7 (tigger transposable element derived 7)
- TIGD5 (tigger transposable element derived 5)
- POGK (pogo transposable element derived with KRAB domain)
